Organism: Homo sapiens
Source: Rat Genome Database disease ontology annotations
Evidence codes: IAGP association of genotype and phenotype

Genes annotated directly (1):
- AARS1 (alanyl-tRNA synthetase 1): IAGP from ClinVar; IAGP from OMIM; IAGP from ClinVar PMID:21494555; 4 more

Disease: developmental and epileptic encephalopathy 29
A developmental and epileptic encephalopathy characterized by onset in the first months of life of refractory myoclonic seizures, poor overall growth, congenital microcephaly with cerebral atrophy and impaired myelination on brain imaging, spasticity with abnormal movements, peripheral neuropathy, and poor visual fixation that has material basis in homozygous or compound heterozygous mutation in the AARS1 gene on chromosome 16q22.
Identifier: DOID:0080451
Synonyms: DEE29; early infantile epileptic encephalopathy 29; EIEE29
Parent terms: is a early infantile epileptic encephalopathy; is a autosomal recessive disease; is a developmental and epileptic encephalopathy
